# TG(20:3(5Z,8Z,11Z)/22:1(13Z)/20:4(8Z,11Z,14Z,17Z))

Organism: Homo sapiens
Source: Harmonizome dataset HMDB Metabolites of Enzymes
Set type: metabolite
Association: protein-metabolite associations by manual literature curation
Measurement: association by literature curation

Genes (34):
- MTTP (microsomal triglyceride transfer protein)
- CPT2 (carnitine palmitoyltransferase 2)
- LIPE (lipase E, hormone sensitive type)
- P4HB (prolyl 4-hydroxylase subunit beta)
- CES1 (carboxylesterase 1)
- PNLIP (pancreatic lipase)
- MOGAT1 (monoacylglycerol O-acyltransferase 1)
- APOA4 (apolipoprotein A4)
- CEL (carboxyl ester lipase)
- MOGAT3 (monoacylglycerol O-acyltransferase 3)
- CETP (cholesteryl ester transfer protein)
- PNPLA4 (patatin like domain 4, phospholipase and triacylglycerol lipase)
- APOA5 (apolipoprotein A5)
- DGAT2 (diacylglycerol O-acyltransferase 2)
- APOC3 (apolipoprotein C3)
- CPT1A (carnitine palmitoyltransferase 1A)
- MGLL (monoglyceride lipase)
- APOE (apolipoprotein E)
- PNLIPRP1 (pancreatic lipase related protein 1)
- PNLIPRP2 (pancreatic lipase related protein 2 (gene/pseudogene))
- MOGAT2 (monoacylglycerol O-acyltransferase 2)
- DGAT1 (diacylglycerol O-acyltransferase 1)
- CD36 (CD36 molecule (CD36 blood group))
- APOA1 (apolipoprotein A1)
- SLC27A1 (solute carrier family 27 member 1)
- LIPC (lipase C, hepatic type)
- PLB1 (phospholipase B1)
- LIPG (lipase G, endothelial type)
- CPT1B (carnitine palmitoyltransferase 1B)
- APOB (apolipoprotein B)
- PNPLA3 (patatin like domain 3, 1-acylglycerol-3-phosphate O-acyltransferase)
- LIPF (lipase F, gastric type)
- LPL (lipoprotein lipase)
- LIPA (lipase A, lysosomal acid type)

Link: http://www.hmdb.ca/metabolites/HMDB51116
